Organism: Homo sapiens
Source: ChEA3 tissue library, fibroblast
Content: genes co-expressed with the factor in samples of this tissue

Co-expressed genes (300):
MSH6, RP11-73B8.2, MSH2, ZFP30, BNIP3P30, ZNF479, VN1R88P, DHRS2, ZNF723, ZNF699, SLC9A3P2, OR7H1P, OR7E19P, BNIP3P31, ZNF492, FRG2EP, AC004004.2, SFTA3, ZNF676, ESCO2, ZNF733P, OR2L13, AACSP1, BNIP3P35, LIFR,
LRPPRC, PPM1B, ZNF730, FTCD, UBTFL3, TEX19, ZNF679, ZNF729, MARK2P11, SKP2, NKX2-1, CLPTM1L, CH17-53B9.2, ADARB1, ZNF727, C1QL4, THAP12P8, H2AC19, RNMT, MEIOB, CCDC144NL, FOXN2, NUP155, ZNF542P, MRGBP,
H2BC27P, NUCKS1, PCLO, H1-2, ZNF849P, MAPK9, ZNF714, ZNF738, ZNF680P1, ZNF736, VN1R85P, RP11-10F11.3, DEK, CCT5, H1-4, MPP7, ZNF45, CTD-2561J22.2, AC002310.11, ZNF841, ICE1, OR2X1P, MCM2, LMNB2, DNAH11,
H2AC13, DIDO1, ZNF98, RBM38, LONRF2P1, STOX1, STARD7, MIMS1, GID8, GTF2IP2, RP11-740C1.2, AC092664.1, H2BC18, H2AZ2, H2AC11, ANAPC1, MCFD2, LMNB1, SPATA31C2, BCHE, RP11-561N12.2, TOPBP1, RP11-440D17.2, H3C10, TCFL5,
H2BC8, WDR74, PPP1CC, SLCO4A1, RPS15A, FIGNL1, H1-3, HMGN1, SALL3, PRKCE, PSG9, YTHDF1, RP11-359H18.2, KLHL11, HLTF, CTD-2012B7.1, H2BC9, TRIP13, NOS2, H1-6, RP11-255H23.2, NUP205, MTCH1, HELZ2, LSM14B,
SMCHD1, DYRK1A, ZNF354C, ZNF257, YES1, KLHL23, H1-5, BNIP3P29, PDSS1P2, CBX3, RRP1B, CSE1L, RPS6KA1, FBXW11, CEP192, EIF3B, MCM3, SPX, NKX2-8, H3C12, H3C8, ZNF736P6Y, TMPO, AHCY, H2BC12,
MYBL2, H3C3, TIAM1, ZNF354B, PLS1, USP37, H2BC11, CHST10, ARFGEF2, CDCA7L, MCM7, CCT6A, DPPA4, RPL31, H2BC5, GON4L, UBE2QL1, KBTBD11-OT1, POLA1, ZNF525, H3C7, FBXO11, SYT3, OR4K7P, PPP4R1,
RPL23AP76, CLK3P2, H3C15, H3C14, KNTC1, STAU1, TICRR, LRATD2, TMEM97, FBXL16, RRP1, KRT8P14, NUP153, BACH1, TRAP1, RNASEH1P1, UBA2, RP11-467L19.8, CAPN6, ZNF850, ADNP2, UNG, DDX18, CHCHD4P5, MEST,
ZNF718, AGPAT5, ZNF431, TTI1, PPIA, H2AC16, CTD-2140B24.4, DNAJC5, TNNT1, SLC37A1, ZNF695, MRPS30, RP1-34B20.21, THADA, HASPIN, PREPL, JPT2, ALPG, BNIP3P24, POLD1, NSD1, PLEKHJ1, RPL13P12, PANK3, BRWD1,
OR2L8, NONO, ADCY9, CH507-9B2.5, URB2, TDRKH, DTL, ZNF418, LHX2, RBM12, TRAPPC10, HAUS6, MTMR12, PDXK, SLFN11, UBTFL5, DENND11, PAWR, TFAM, RP11-266L9.3, UBE2SP2, OGFR, RP11-15H20.8, RP3-486D24.1, KDM1A,
AXIN1, RPL37, G3BP1, SYNGR3, SRSF1, UBBP4, ALYREF, UBE2SP1, RUVBL1, MTMR8, VAPB, WAPL, XPO5, SUN1, HSPD1, RP5-862P8.2, H2AC6, ZNF638, SUPT16H, DHX40, PPP1R26, MLEC, RAN, ZNF322, H2BC4,
USP9X, XRCC5, H2BC17, PGAM5, RPL37A, GMPS, ZIK1, H2BC21, TPD52, KIRREL2, BLM, DOCK2, ZNF43, POLQ, AJAP1, HACD3, CDCA7, KBTBD11, RP4-753D5.3, LMBRD2, HDAC3, TDRP, XPO1, SRBD1, NSUN2

Transcription factor: ZNF607 (zinc finger protein 607)
